Organism: Homo sapiens
Source: miEAA, miRTarBase mature

microRNAs (1):
hsa-miR-124-3p

microRNA set: ADAMTSL5
